Organism: Escherichia coli K-12 MG1655
Source: iModulonDB, dataset precise1k
Method: independent component analysis of an RNA expression compendium
Expression variance explained: 0.15%

Member genes:
- ydcI (b1422): putative DNA-binding transcriptional repressor YdcI [Transcription]
- asr (b1597): acid shock protein
- ydgD (b1598): putative serine protease YdgD [Amino acid transport and metabolism]

iModulon: Acid Shock RNA iModulon
Function: Very low pH-responsive acid shock polypeptide
Category: Uncharacterized
